Organism: Homo sapiens
Source: Harmonizome dataset COMPARTMENTS Text-mining Protein Localization Evidence Scores
Set type: cellular component
Association: protein-cellular component associations from automated text-mining of biomedical literature
Measurement: association by text-mining

Genes (239):
DDX4 SRA1 TDRD1 PIWIL1 NANOS1 TDRD7 PMS2P1 CHMP2A TDRD5 PIWIL4 NANOS3 BRIX1 GRIP2 BOLL DAZL TEF TDRD9 GYPE MAEL SUB1 DHX38 TDRD6 CST7 SRSF10 ZNF644
MTRR ENO3 EPG5 TES STAU1 NUDT11 EXD2 TDRKH DDX19B EIF4E GBX1 SLC71A2 NSA2 TMEM259 BANK1 NSUN5 TRIM36 ANKRD49 GMCL1 CLP1 GRIA3 DND1 SULT1E1 FADS3 PDE1B
GLI1 PCDHGA10 POLR1C DDX25 FANCD2 POC1A DYRK3 TMEM11 PGM3 TCL1B UBE2D3 MAGOHB POLR1H OLR1 MAGOH BRSK1 CSN1S1 ALG3 ALLC MON2 ARL6IP4 AP1G2 LOX SDHD MAGEE1
DCP1A POP5 TRIM44 BATF2 ADH1A JPT2 SSPN CER1 NOL9 FBXO44 PODN PRG1 CAPN1 SLC25A24 LARGE2 NME1-NME2 MGAM DDX6 WNT11 RSPH6A ALDH4A1 PGD FADS2 RPLP1 FOXG1
MYB KRTAP1-3 ELOVL5 LRRC25 ZAR1 PRMT5 MEI1 KIN FAF2 RBM8A SYN3 AKTIP SSR2 PPCS ABI3 DAZ2 GGT2P DAZ1 KIF13B KRTAP1-1 BIN2 SLC50A1 TPRG1L VIT WDR77
PIGC PHLPP1 ANGPTL6 PDCD11 DPEP1 THUMPD1 PDSS1 EPRS1 NOP2 SPEG FST PGM1 RSPH4A SLC1A7 KRT84 RGMB BIN3 TMC1 POP4 NME2 AXIN2 DDX24 GFRA1 PRM1 MATK
TNFRSF25 VRK1 FEV DICER1 DLK1 EIF4G1 TIAL1 CDIPT XRN1 RTN3 NDST1 BCAT2 PNMA1 FOXH1 ANTXR2 TUBB2A BCAT1 TECR A2M WDR20 CIRBP FUT4 MIER1 RPL12 CBS
RRN3 LRP5 AMT ADH4 MACF1 ACP1 MAST4 MRPL58 MMP10 MAT1A COMT ATP5F1B ELAVL2 HTR2C DCP2 CASD1 PDS5B NR6A1 GOT1 NOL3 ADH1B TUBB RAG2 MPI PIK3C2A
CAT DDX20 RHOA ZNF185 LSM4 RPL32 FOXL2 EPGN GGT1 DEFB1 CYP2J2 SLC34A1 IDH1 GPT LPIN1 ASNS MAN2B1 TNP1 NBR1 NMS MPIG6B ME3 CTSA SLC3A1 PDCL
ACACB SMPD1 SRR RFXANK CACNA1B RAG1 CWC15 TUB ELF3 ERF WDR5 PRM2 GOT2 TGM4

Gene list: germ plasm
Differentiated cytoplasm associated with a pole of an oocyte, egg or early embryo that will be inherited by the cells that will give rise to the germ line. (Gene Ontology, GO_0060293)
